Gene set: DNA binding (GO:0003677)
Species: Danio rerio
Database: FishEnrichr library GO Molecular Function 2018
Set type: genes annotated to a Gene Ontology molecular function

Genes (395):
thap1, nr0b1, rarga, purab, si:ch211-161m3, zbtb32, smarcb1a, si:ch211-212k18, ilf2, zgc:173577, pknox1, tcf7l1a, myod1, tbx1, LOC101884850, sox21a, recql, xrcc5, foxo6b, purba, fbh1, znf1041, znf1053, LOC100536649, hey2,
timeless, ercc4, zgc:110821, tfcp2l1, tardbpa, LOC100332787, zgc:194989, rfc5, dclre1c, zgc:171551, prdm12b, znf1064, zgc:113119, pnkp, znf770, si:ch211-154o6, pcid2, pbx4, zgc:112234, LOC101884482, LOC100537400, znf1160, dnase1l4, znf1181, msh4,
nbn, zgc:194336, snai3, heyl, zgc:162962, zgc:173705, si:dkey-108k21, nr4a1, hic1, tead1a, prdm13, nabp1a, meox1, onecut1, si:dkeyp-35e5, satb1a, mafk, ctc1, nr4a3, znf1046, dclre1b, LOC100536587, mkxa, hnrnpabb, si:dkeyp-53d3,
znf407, insm1a, pms1, ctcf, LOC101883642, si:dkey-253d23, LOC108181150, znf1069, gata5, znf989, si:ch211-198a12, LOC100329258, macroh2a1, LOC101883087, camta1b, LOC569391, zbtb16b, cry-dash, hic1l, bcl11aa, si:dkey-261m9, znf1066, onecut2, gata1a, znf982,
tp53, znf76, zgc:174696, mtf2, znf703, zgc:162972, znf1154, zbtb41, ercc2, macroh2a2, LOC100535113, atn1, kdm6a, si:dkey-240n22, her12, zgc:113348, nr1d1, rfc2, spty2d1, purbb, si:ch73-40a17, hnrnpd, lonp1, prdm11, zgc:165514,
zbtb17, her13, klf1, znf1010, LOC108183430, runx1, rfxap, znf1173, taf12, prim1, znf1144, pou6f2, cnbpa, sp8b, smad2, si:dkey-23a13, LOC100537572, dnase1l1l, si:ch211-69l10, zgc:113209, znf1040, si:ch211-162i8, zfat, pou4f3, exo1,
ahr2, LOC100001242, zgc:113343, si:dkeyp-68b7, zbtb4, LOC100535385, bhlhe41, LOC100536312, LOC100536348, bcl11ab, thap11, zgc:101130, xpc, znf1187, phf1, clocka, hnrnpaba, znf1002, prdm2a, zgc:165515, znf971, msh6, rps3, LOC100538333, bcl6b,
cdt1, smad3a, gata6, zgc:174704, LOC100332070, hist1h2a10, arnt, znf143a, LOC108183429, si:ch211-110e21, tipin, LOC572670, nr6a1a, rad54l, LOC100334756, foxo3a, si:dkey-15h8, prim2, foxa2, si:ch73-144d13, zgc:174310, tsn, prdm2b, her8a, znf1177,
LOC101885996, znf1184, LOC101885450, znf1162, tdp1, meiob, zgc:113294, tfpt, ercc1, dazl, foxo3b, dlx3b, hist2h2l, si:dkey-256i11, tcf3a, prdm1b, znf1153, meis3, LOC100537891, nr5a2, si:dkeyp-104f11, si:ch73-221f6, sox2, LOC103911588, dedd2,
rfc3, prdm1c, zgc:113295, ssbp1, nup35, dmrt3a, foxo6a, si:zfos-44a5, tardbp, bcl11ba, rad21a, tal1, znf1179, znf1001, ahrra, nr5a5, LOC100536609, satb2, bcl11bb, mybbp1a, prdm5, snai2, her15, gfi1ab, zgc:112998,
si:rp71-1h20, si:ch1073-127d16, si:dkey-219c3, pou5f3, LOC100537431, prdm14, LOC100534765, LOC571757, znf1169, si:dkey-226l10, nr5a1b, sox21b, si:ch211-223a21, znf1005, tbpl2, zgc:174314, tsnax, LOC100329723, kdm6al, msh5, tp63, xpa, h2az2a, wrn, puraa,
LOC103911606, si:dkey-261j4, bhlhe40, znf16l, smad4a, nfe2, zgc:113220, znf1043, h2ax, LOC100333031, znf1178, cdx1b, znf1008, ercc5, tdp2b, drl, nanog, znf1159, bcl6ab, LOC103911751, foxd3, e2f7, her11, polr2d, onecutl,
dedd, si:dkeyp-2e4, zbtb25, mcm10, zgc:162958, hey1, crip1, si:ch211-226o13, tbxta, pms2, si:dkey-210j14, si:ch211-210b2, rfc1, znf1061, dclre1a, maff, znf1157, spo11, LOC101884528, klf17, fbxl6, gli3, dmrt2b, e2f8, zgpat,
taf13, rfc4, foxh1, zgc:173702, zgc:171673, yy1b, zgc:172128, LOC101883594, zgc:173585, blm, h2az2b, surf6, dscc1, znf711, zgc:174653, tead1b, h2ax1, znf1168, si:ch211-89o9, znf1059, phf19, atad5b, tbx16, msh3, LOC100332458,
men1, gli2a, LOC101883230, msh2, xrcc6, kdm6ba, LOC100536030, hhex, LOC100534892, mnd1, znf1068, LOC100149352, LOC101885678, wu:fe17e08, zbtb16a, pogza, atad5a, cbfb, zgc:174315, ddb1, nr6a1b, kdm6bb, onecut3a, znf1161, ddb2,
zgc:173624, myrf, tcf7l1b, brca2, prdm4, foxj1a, ubp1, znf1147, LOC101883779, prdm1a, vsx2, dnase1l1, yy1a, si:dkey-30f3, zgc:173726, pax9, si:ch1073-153i20, crx, znf1171, camta1a
